# cellular response to external biotic stimulus

Organism: Arabidopsis thaliana
Source: Gene Ontology annotations
Aspect: biological process
Evidence codes: IDA direct assay

Any process that results in a change in state or activity of a cell (in terms of movement, secretion, enzyme production, gene expression, etc.) as a result of an external biotic stimulus, an external stimulus caused by, or produced by living things.

Genes annotated directly (3):
- LUH (LEUNIG-like protein): involved in, IDA PMID:18390806
- SEU (SEUSS transcriptional co-regulator): involved in, IDA PMID:18390806
- LUG (transcriptional corepressor LEUNIG): involved in, IDA PMID:18390806

Identifier: GO:0071217
Parent terms: is a response to external biotic stimulus; is a cellular response to biotic stimulus; is a cellular response to external stimulus
